Organism: Mus musculus
Source: Gene Ontology annotations
Aspect: cellular component
Further genes annotated only to more specific terms: 15992
Evidence codes: IDA direct assay; IEA electronic annotation; ISO sequence orthology

Genes annotated directly (2):
- Marcks (myristoylated alanine rich protein kinase C substrate): is active in, IDA PMID:30655546
- Slc5a1 (solute carrier family 5 (sodium/glucose cotransporter), member 1): located in, ISO

Genes annotated directly: located in, IEA (47):
Hspa4, Cyld, Camk2g, Pak3, Nlrp6, Pkp4, Dapk1, Dgcr8, Erbb4, Rps6kc1, Slc8a2, Synpo2l, Prss57, Elane, Pclo, Prtn3, Synpo, Gm7324, Ngfr, Camk2d, Ube3b, Slc8a1, Grin3a, Pten, Rbmx,
Drd1, Pak1, Grin2c, Drd5, Dlg4, Pitpnc1, Hnrnpr, Slc8a3, Fbxo45, Camk2b, Adam10, Dbnl, Scn8a, Snx13, Lrp1, Camk2a, Bsn, Syncrip, Rbmxl1, Drc8, Pak2, Ctnnd2

GO term: organelle
Organized structure of distinctive morphology and function. Includes the nucleus, mitochondria, plastids, vacuoles, vesicles, ribosomes and the cytoskeleton, and prokaryotic structures such as anammoxosomes and pirellulosomes. Excludes the plasma membrane.
Identifier: GO:0043226
Parent terms: is a cellular anatomical structure
Child terms with annotated genes: organellar ribosome (86); membrane-bounded organelle (14916); membraneless organelle (7005); intracellular organelle (15660); extracellular organelle (138); organelle lumen (6535); organelle membrane contact site (70); kinocilium (13); postsynaptic specialization (553)
